Organism: Gallus gallus
Source: Gene Ontology annotations
Aspect: biological process
Evidence codes: IBA biological aspect of ancestor; IEA electronic annotation; NAS non-traceable author statement

Genes annotated directly (1):
- CHRM4 (cholinergic receptor muscarinic 4): involved in, NAS PMID:2154460

Genes annotated directly: involved in, IBA; IEA (5):
PLCB1, PLCB2, PLCG1, PLCG1L, PLCH2

Genes annotated directly: involved in, IEA (13):
INPP5B IP6K3 OCRL PIKFYVE PIP4K2A PIP4K2B PIP4K2C PIP5K1A PIP5K1B PIP5K1C PLCD1 PLCG2 SYNJ2

Genes annotated directly: involved in, IBA (5):
- PIBPPDD4L (phospholipase C, delta 4)
- PLCE1 (phospholipase C epsilon 1)
- PLCH1 (phospholipase C eta 1)
- PLCL1 (phospholipase C like 1)
- PLCL2 (phospholipase C like 2)

Further genes annotated to more specific terms (33):
- AGPAT5 (1-acylglycerol-3-phosphate O-acyltransferase 5)
- BPNT1 (3'(2'), 5'-bisphosphate nucleotidase 1)
- CDS1 (CDP-diacylglycerol synthase 1)
- DGKE (diacylglycerol kinase epsilon)
- FIG4 (FIG4 phosphoinositide 5-phosphatase)
- IMPA1 (inositol monophosphatase 1)
- IMPA2 (inositol monophosphatase 2)
- IMPAD1 (inositol monophosphatase domain containing 1)
- INPP1 (inositol polyphosphate-1-phosphatase)
- INPP5A (inositol polyphosphate-5-phosphatase A)
- INPP5D (inositol polyphosphate-5-phosphatase D)
- INPP5E (inositol polyphosphate-5-phosphatase E)
- INPP5F (inositol polyphosphate-5-phosphatase F)
- INPP5J (inositol polyphosphate-5-phosphatase J)
- INPP5K (inositol polyphosphate-5-phosphatase K)
- INPPL1A (inositol polyphosphate phosphatase like 1A)
- INPPL1B (inositol polyphosphate phosphatase like 1B)
- LCLAT1 (lysocardiolipin acyltransferase 1)
- LPGAT1 (lysophosphatidylglycerol acyltransferase 1)
- MTMR1 (myotubularin related protein 1)
- MTMR2 (myotubularin related protein 2)
- MTMR3 (myotubularin related protein 3)
- MTMR4 (myotubularin related protein 4)
- MTMR6 (myotubularin related protein 6)
- MTMR7 (myotubularin related protein 7)
- MTMR8 (myotubularin related protein 8)
- MTMR9LP (myotubularin related protein 9 like pseudogene)
- PI4K2A
- PIP4P1 (phosphatidylinositol-4,5-bisphosphate 4-phosphatase 1)
- PTEN (phosphatase and tensin homolog)
- SYNJ1 (synaptojanin 1)
- TMEM55A (transmembrane protein 55A)
- VAC14 (Vac14, PIKFYVE complex component)

GO term: phosphatidylinositol metabolic process
The chemical reactions and pathways involving phosphatidylinositol, any glycophospholipid in which a sn-glycerol 3-phosphate residue is esterified to the 1-hydroxyl group of 1D-myo-inositol.
Identifier: GO:0046488
Synonyms: phosphatidylinositol metabolism; phosphoinositide metabolic process; phosphoinositide metabolism; PtdIns metabolic process; PtdIns metabolism
Parent terms: is a glycerophospholipid metabolic process
Child terms with annotated genes: phosphatidylinositol biosynthetic process (6); phosphatidylinositol catabolic process (1); phosphatidylinositol acyl-chain remodeling (3); phosphatidylinositol dephosphorylation (29)
